MP:0009349 increased urine pH
Mus musculus, Enrichr library MGI Mammalian Phenotype 2017

Set type: genes associated with a phenotype

Genes (11):
Atp6v1b1, Ca2, F2r, Foxi1, Nos1, Nos2, Rhcg, Slc12a7, Slc16a10, Slc26a7, Slc4a1
